# urea cycle (GO:0000050)

Organism: Drosophila melanogaster
Source: FlyEnrichr library GO Biological Process GeneRIF Predicted zscore
Set type: genes predicted for the term from their co-expression with genes already linked to it

Genes (21):
Ada2b, Art1, Cdk2, CycA, CycD, CycE, dup, elg1, esc, Grip71, gwl, Klp67A, Larp7, Marcal1, Mcm10, Mcm2, nopo, phr6-4, polo, Sas-6, Sse
